Organism: Homo sapiens
Source: Probes & Drugs

Targets (9):
- RORC (RAR related orphan receptor C): biochemical pActivity 5.12
- POLB (DNA polymerase beta): biochemical pActivity 4.05
- SMN1 (survival of motor neuron 1, telomeric): biochemical pActivity 4.8
- ALDH1A1 (aldehyde dehydrogenase 1 family member A1): biochemical pActivity 4.7
- MAPT (microtubule associated protein tau): biochemical pActivity 4.75
- HTT (huntingtin): biochemical pActivity 4.45
- NPSR1 (neuropeptide S receptor 1): biochemical pActivity 4.6
- TGR: biochemical pActivity 4.8
- KMT2A (lysine methyltransferase 2A): biochemical pActivity 5.2

Compound: WAY-301963
